autosomal recessive nonsyndromic deafness 18B
Homo sapiens, Rat Genome Database disease ontology annotations

An autosomal recessive nonsyndromic deafness that has material basis in mutation in the OTOG gene on chromosome 11p15.

Identifier: DOID:0110474
Synonyms: autosomal recessive deafness 18B; AUTOSOMAL RECESSIVE NONSYNDROMIC HEARING LOSS 18B; DFNB18B; OTOG-RELATED CONDITION; OTOG-RELATED DISORDERS
Parent terms: is a autosomal recessive nonsyndromic deafness; is a Autosomal Recessive Nonsyndromic Deafness 18
Evidence codes: IAGP association of genotype and phenotype; ISS sequence or structural similarity

Genes annotated directly (1):
- OTOG (otogelin): IAGP from ClinVar; IAGP from OMIM; IAGP from ClinVar PMID:10655058; 6 more
